Compounds and their targets, Probes & Drugs
Organism: Homo sapiens

PD128280: MAPT (biochemical pActivity 4.7); LMNA (biochemical pActivity 4.45); GAA (biochemical pActivity 4.3)
WAY-332771: MAPT (biochemical pActivity 4.7); LMNA (biochemical pActivity 5.05); RORC (biochemical pActivity 4.8)
PD226644: MAPT (biochemical pActivity 4.7); NPSR1 (biochemical pActivity 4.8); ALDH1A1 (biochemical pActivity 5.0)
PD227935: MAPT (biochemical pActivity 4.7); RORC (biochemical pActivity 4.7); L3MBTL1 (biochemical pActivity 6.15)
EUPHORBIASTEROID: MAPT (biochemical pActivity 4.7); RORC (biochemical pActivity 4.8)
PD229102: MAPT (biochemical pActivity 4.7); SMN1 (biochemical pActivity 4.85)
PD233666: MAPT (biochemical pActivity 4.7); TP53 (biochemical pActivity 4.95)
PD230654: MAPT (biochemical pActivity 4.7); TP53 (biochemical pActivity 7.7)
PD232959: MAPT (biochemical pActivity 4.7); TP53 (biochemical pActivity 8.0); SMN1 (biochemical pActivity 6.05)
PD228923: MAPT (biochemical pActivity 4.72)
PD229069: MAPT (biochemical pActivity 4.72); FTL (biochemical pActivity 4.5); LMNA (biochemical pActivity 5.25)
PD233983: MAPT (biochemical pActivity 4.72); FTL (biochemical pActivity 4.95)
WAY-311172: MAPT (biochemical pActivity 4.72); POLB (biochemical pActivity 5.5); KMT2A (biochemical pActivity 4.15)
PD229554: MAPT (biochemical pActivity 4.72); SMN1 (biochemical pActivity 5.7); AMPC (biochemical pActivity 5.85)
WAY-331969: MAPT (biochemical pActivity 4.72); THRB (biochemical pActivity 5.85)
PD226530: MAPT (biochemical pActivity 4.72); THRB (biochemical pActivity 6.9)
WAY-603086: MAPT (biochemical pActivity 4.75)
PD148719: MAPT (biochemical pActivity 4.75)
PD227206: MAPT (biochemical pActivity 4.75)
PD228258: MAPT (biochemical pActivity 4.75)
PD228542: MAPT (biochemical pActivity 4.75)
PD228586: MAPT (biochemical pActivity 4.75)
PD230457: MAPT (biochemical pActivity 4.75)
PD230901: MAPT (biochemical pActivity 4.75)
PD232008: MAPT (biochemical pActivity 4.75)
PD232141: MAPT (biochemical pActivity 4.75)
PD232440: MAPT (biochemical pActivity 4.75)
PD233731: MAPT (biochemical pActivity 4.75)
LUF5430: MAPT (biochemical pActivity 4.75); ADORA3 (cellular pActivity 5.0)
WAY-269275: MAPT (biochemical pActivity 4.75); ALDH1A1 (biochemical pActivity 4.4)
PD227007: MAPT (biochemical pActivity 4.75); ALDH1A1 (biochemical pActivity 4.4); AMPC (biochemical pActivity 6.2)
PD234050: MAPT (biochemical pActivity 4.75); ALDH1A1 (biochemical pActivity 4.4); FTL (biochemical pActivity 4.4)
PD231257: MAPT (biochemical pActivity 4.75); AMPC (biochemical pActivity 6.5)
PD120733: MAPT (biochemical pActivity 4.75); FBA (biochemical pActivity 4.75)
NSC6731: MAPT (biochemical pActivity 4.75); FFP (biochemical pActivity 4.05); TDP1 (biochemical pActivity 4.5)
PD226837: MAPT (biochemical pActivity 4.75); FFP (biochemical pActivity 4.25)
DIMETHOATE: MAPT (biochemical pActivity 4.75); FFP (biochemical pActivity 4.3); ALDH1A1 (biochemical pActivity 4.4)
D-cysteine: MAPT (biochemical pActivity 4.75); FFP (biochemical pActivity 4.5); CPA1 (biochemical pActivity 5.64)
PD218656: MAPT (biochemical pActivity 4.75); FTL (biochemical pActivity 4.65); RORC (biochemical pActivity 4.45)
PD229652: MAPT (biochemical pActivity 4.75); FTL (biochemical pActivity 4.85)
